Organism: Mus musculus
Source: Gene Ontology annotations
Aspect: biological process
Evidence codes: IDA direct assay; IEA electronic annotation; IGI genetic interaction; IMP mutant phenotype; ISO sequence orthology

Genes annotated directly (23):
- Nfatc3 (nuclear factor of activated T cells, cytoplasmic, calcineurin dependent 3): acts upstream of or within, IGI with Ppp3ca PMID:12370307
- Klf15 (Kruppel-like transcription factor 15): involved in, IMP PMID:17438289
- Gata6 (GATA binding protein 6): acts upstream of or within, IMP PMID:20705924
- Myh7 (myosin, heavy polypeptide 7, cardiac muscle, beta): acts upstream of or within, IDA PMID:24137001
- Smad4 (SMAD family member 4): involved in, ISO; IEA
- Nppb (natriuretic peptide type B): acts upstream of or within, IDA PMID:24137001
- Tcap (titin-cap): involved in, IEA; ISO
- Inpp5f (inositol polyphosphate-5-phosphatase F): acts upstream of or within, IMP PMID:19875726
- Kdm4a (lysine (K)-specific demethylase 4A): acts upstream of or within, IMP PMID:21555854
- Bmp2 (bone morphogenetic protein 2): involved in, ISO
- Mef2c (myocyte enhancer factor 2C): acts upstream of or within, IMP PMID:10531040
- Nppa (natriuretic peptide type A): acts upstream of or within, IMP PMID:14985074; IMP PMID:15452027; IDA PMID:24137001
- Ezh2 (enhancer of zeste 2 polycomb repressive complex 2 subunit): acts upstream of or within, IDA PMID:24137001
- Atp2a2 (ATPase, Ca++ transporting, cardiac muscle, slow twitch 2): acts upstream of or within, IDA PMID:24137001
- Ppp3ca (protein phosphatase 3, catalytic subunit, alpha isoform): acts upstream of or within, IGI with Nfatc3 PMID:12370307
- Chaer1 (cardiac hypertrophy associated epigenetic regulator 1): involved in, IMP PMID:27618650
- Camta2 (calmodulin binding transcription activator 2): acts upstream of or within, ISO
- Mir208b (microRNA 208b): acts upstream of or within, IDA PMID:24137001
- Hey2 (hairy/enhancer-of-split related with YRPW motif 2): acts upstream of or within, IDA PMID:16603706
- Myh6 (myosin, heavy polypeptide 6, cardiac muscle, alpha): acts upstream of or within, IDA PMID:24137001
- Smad1 (SMAD family member 1): involved in, ISO
- Bmp4 (bone morphogenetic protein 4): involved in, ISO
- Gata4 (GATA binding protein 4): acts upstream of or within, IMP PMID:20705924

GO term: cardiac muscle hypertrophy in response to stress
The physiological enlargement or overgrowth of all or part of the heart muscle due to an increase in size (not length) of individual cardiac muscle fibers, without cell division, as a result of a disturbance in organismal or cellular homeostasis.
Identifier: GO:0014898
Parent terms: is a muscle hypertrophy in response to stress; is a cardiac muscle hypertrophy; is a cardiac muscle adaptation
